Organism: Homo sapiens
Source: ChEA3 tissue library, innate immunity
Content: genes co-expressed with the factor in samples of this tissue

Co-expressed genes (300):
HMGN1P16, MATN3, C1QL1, COL3A1, COL13A1, LZTS1, TSPAN9, CSDC2, POSTN, FKBP10, RP11-168P6.2, LYPD6, SLC2A13P1, SORCS2, COL18A1, FBLN2, COL5A1, LY6H, PXDNL, RP11-351O2.2, SEPTIN5, ADAMTS7, MFAP2, SLIT1, REEP2,
PRSS12, ADAMTS12, NXPH2, DKK3, DUSP26, PTPN5, GBX2, CSPG5, CHPF, SCN4B, PTPRU, COL1A1, ADGRB2, LRRC55, ELFN1, GAL3ST3, MDFI, CELF3, MOXD1, GDF10, CTXN1, MGAT5B, PTK7, ADGRA1, NNAT,
CACNG4, NTMT2, DRAXIN, GRIK5, SH3BP4, CNIH2, ADGRL1, PCSK1N, DCHS1, NLGN2, ARNT2, OSMR, CCDC184, LRRC4B, ISLR2, P3H4, SPEG, TMEM59L, ELOVL2, FAM171A2, MAGED1, CCDC3, CEND1, MXRA5, SAMD14,
GPR37, CDH4, SLC2A10, COL6A3, PXDN, FAM163B, C2CD4C, ZNF853, MRC2, PCBP4, PALM, OLFM1, NKAIN1, LOXL1, KATNBL1P2, IGDCC4, SEMA6D, RGS8, CNTFR, CLEC18B, SPARC, PLAT, CHST10, PLCG1, SLC22A17,
DTX3, GAREM2, DPYSL5, CRIP2, BRSK1, GPSM1, DBNDD1, EFS, LRFN2, EDIL3, TMEM229A, DDR1, CALD1, SDC3, B3GAT1, APLP1, STMN3, UBE2QL1, SHROOM2, AMOTL1, TSPAN11, DOK4, TLX3, CACNG7, ATP1A3,
MAPK8IP1, MXRA7, MAGEL2, B4GALNT4, DUX4L51, ESM1, TMEM200C, PCDH8, MMD2, CACNG5, C14orf132, KIRREL1, LOXL2, BGN, CHGA, GNG3, PCDHGC4, CORO2B, EFNB1, DAB2IP, SGCE, CERS1, SV2A, ARHGEF4, MMP11,
NUAK1, SYNDIG1, TUBB2A, CSNK1E, TUBB3, CAMK2N2, SEMA5B, CHST1, VAT1L, CAMKV, ECE1, ABCA3, NACAD, RGMA, MMP24, MMP17, COL7A1, MAPK4, RAB11FIP3, SMIM10L2A, ATAT1, FRAS1, CPLX2, NSMF, PIANP,
IGFBP2, B4GALT2, KCNIP1, RHOBTB3, NRXN2, FMN2, APBB1, L1CAM, STOML3, SBK1, AEBP1, LAMB1, NRCAM, GOLGA2P7, MAPT, DPYSL4, WSCD1, MLLT11, KRT8P48, PLS3, CDK2AP1, GFAP, GPRASP2, ST6GALNAC5, ANTXR1,
CCN4, TSPAN18, RP5-1187M17.10, SEMA6C, PLXNB3, ARHGAP33, ZNF423, NFASC, CADM4, FYN, KCTD15, SERTAD4, PTPRF, ZEB1, TMEM240, NCAN, TUSC3, LINGO1, APC2, CALY, JPH4, LOX, COL25A1, DAG1, ERBB2,
COL5A2, TSPYL4, COL4A2, CRMP1, PSRC1, CPE, SCARA3, KIF1A, RAB6B, ZCCHC12, CASTOR3P, LHFPL4, FAM131B, KIF3C, BCL9, PIPOX, RAB3A, AADAT, MAGED4, MAPK8IP2, CELF5, PCDHGB6, CDH10, PAM, NGRN,
GTF2IP1, EVI5L, MEIS3, DLG5, LRRTM2, NFIX, ANK2, GP1BB, INA, ADCY6, CHD5, CLSTN3, SOX2, ITGB4, LAMB2, AL049829.1, FRRS1L, LARP6, KCNQ2, CBLN1, TEAD2, CHRNB2, LLGL1, FRZB, SEZ6L,
SUSD4, TTC9, ADD1, EPCIP, STX1B, GDI1, CELSR2, ACTG2, FBLL1, LRRTM3, CAP2, SEPTIN3, PSD2, PROM1, SALL2, SYTL5, ASAP3, IGFBP5, SPARCL1, FAM13C, C1QTNF6, ATCAY, MEGF8, PLXNB1, PDZD4

Transcription factor: NKX2-6 (NK2 homeobox 6)
